Organism: Macaca mulatta
Source: Gene Ontology annotations
Aspect: biological process
Evidence codes: IBA biological aspect of ancestor; IEA electronic annotation

Genes annotated directly (3):
- SESN1 (sestrin 1): involved in, IBA
- SESN2 (sestrin 2): involved in, IBA; IEA
- SESN3 (sestrin 3): involved in, IBA

Genes annotated directly: involved in, IEA (7):
UBR2, LARS1, EP300, MTOR, RRAGD, RPTOR, UBR1

GO term: cellular response to L-leucine
Any process that results in a change in state or activity of a cell (in terms of movement, secretion, enzyme production, gene expression, etc.) as a result of a L-leucine stimulus.
Identifier: GO:0071233
Parent terms: is a response to L-leucine; is a cellular response to amino acid stimulus; is a cellular response to nitrogen compound; is a cellular response to oxygen-containing compound
